Seizure, Febrile, Simple
Homo sapiens, DisGeNET, all sources

UMLS: C0149886
Class: Disease or Syndrome

Score 0.3 or more (7):
SCN1A, GABRG2, IMPA2, SCN1B, SCN2A, ANO3, STX1B

Score below 0.1, mostly text-mined (6):
APOE, CSNK1D, CSNK1G2, CSNK1G3, IL1B, SCN9A
